Organism: Homo sapiens
Source: HGNC gene groups

Members (4):
SYNE1 SYNE3 SYNE4 SYNE2

Gene group: Spectrin repeat containing nuclear envelope family (SYNE)
Identifier: HGNC group 1252
Parent terms: subgroup of Spectrin repeat containing
